microRNA set: structural constituent of postsynaptic actin cytoskeleton (GO:0098973)
Species: Homo sapiens
Database: miEAA, GO Annotations indirect mature

microRNAs (120):
- hsa-let-7a-5p
- hsa-let-7b-5p
- hsa-let-7c-5p
- hsa-let-7i-3p
- hsa-miR-1-3p
- hsa-miR-100-3p
- hsa-miR-100-5p
- hsa-miR-1200
- hsa-miR-124-3p
- hsa-miR-127-5p
- hsa-miR-1275
- hsa-miR-1295a
- hsa-miR-1303
- hsa-miR-1307-3p
- hsa-miR-145-5p
- hsa-miR-146a-5p
- hsa-miR-146b-5p
- hsa-miR-16-5p
- hsa-miR-191-3p
- hsa-miR-192-3p
- hsa-miR-196a-5p
- hsa-miR-197-3p
- hsa-miR-19a-3p
- hsa-miR-19b-3p
- hsa-miR-216a-5p
- hsa-miR-218-5p
- hsa-miR-221-3p
- hsa-miR-222-3p
- hsa-miR-26b-5p
- hsa-miR-3161
- hsa-miR-3176
- hsa-miR-320a-3p
- hsa-miR-320b
- hsa-miR-320c
- hsa-miR-320d
- hsa-miR-324-5p
- hsa-miR-326
- hsa-miR-329-5p
- hsa-miR-33a-5p
- hsa-miR-33b-5p
- hsa-miR-3529-3p
- hsa-miR-3611
- hsa-miR-3613-3p
- hsa-miR-3680-3p
- hsa-miR-378a-3p
- hsa-miR-382-3p
- hsa-miR-3912-3p
- hsa-miR-3973
- hsa-miR-412-3p
- hsa-miR-4260
- hsa-miR-4282
- hsa-miR-4289
- hsa-miR-432-3p
- hsa-miR-4324
- hsa-miR-4328
- hsa-miR-4429
- hsa-miR-4464
- hsa-miR-4477a
- hsa-miR-450a-2-3p
- hsa-miR-450b-5p
- hsa-miR-4525
- hsa-miR-455-3p
- hsa-miR-4665-5p
- hsa-miR-4698
- hsa-miR-4699-5p
- hsa-miR-4723-5p
- hsa-miR-4748
- hsa-miR-484
- hsa-miR-493-3p
- hsa-miR-493-5p
- hsa-miR-5010-5p
- hsa-miR-506-3p
- hsa-miR-507
- hsa-miR-5195-3p
- hsa-miR-520g-3p
- hsa-miR-520h
- hsa-miR-524-3p
- hsa-miR-525-3p
- hsa-miR-544a
- hsa-miR-544b
- hsa-miR-548aa
- hsa-miR-548ac
- hsa-miR-548ap-3p
- hsa-miR-548bb-3p
- hsa-miR-548d-3p
- hsa-miR-548h-3p
- hsa-miR-548l
- hsa-miR-548n
- hsa-miR-548t-3p
- hsa-miR-548z
- hsa-miR-557
- hsa-miR-5572
- hsa-miR-5681a
- hsa-miR-5698
- hsa-miR-5702
- hsa-miR-599
- hsa-miR-605-5p
- hsa-miR-626
- hsa-miR-644a
- hsa-miR-6507-3p
- hsa-miR-6510-3p
- hsa-miR-6738-3p
- hsa-miR-6751-5p
- hsa-miR-6772-5p
- hsa-miR-6803-5p
- hsa-miR-6870-3p
- hsa-miR-6870-5p
- hsa-miR-6872-3p
- hsa-miR-6876-3p
- hsa-miR-7-1-3p
- hsa-miR-7-2-3p
- hsa-miR-7109-5p
- hsa-miR-7111-5p
- hsa-miR-7153-5p
- hsa-miR-744-5p
- hsa-miR-8063
- hsa-miR-9-3p
- hsa-miR-92a-3p
- hsa-miR-93-3p
- hsa-miR-937-5p
